M14.74
Homo sapiens, BloodGen3 blood transcription modules

Module aggregate: A35
Method: co-expression across 16 blood transcriptome conditions

Genes (14):
- ASAP1 (ArfGAP with SH3 domain, ankyrin repeat and PH domain 1)
- BAZ1A (bromodomain adjacent to zinc finger domain 1A)
- CCPG1 (cell cycle progression 1)
- CD53 (CD53 molecule)
- CD58 (CD58 molecule)
- CKLF (chemokine like factor)
- DENND10 (DENN domain containing 10)
- GLRX (glutaredoxin)
- MARCKS (myristoylated alanine rich protein kinase C substrate)
- MOSPD2 (motile sperm domain containing 2)
- RHOT1 (ras homolog family member T1)
- RNASEL (ribonuclease L)
- TLE4 (TLE family member 4, transcriptional corepressor)
- YIPF4 (Yip1 domain family member 4)
